inflammatory bowel disease 1
Homo sapiens, Rat Genome Database disease ontology annotations

An inflammatory bowel disease that has material basis in mutations in the NOD2 gene on chromosome 16q12.1.

Identifier: DOID:0110892
Synonyms: IBD1
Parent terms: is a monogenic disease; is a inflammatory bowel disease
Evidence codes: IAGP association of genotype and phenotype; ISS sequence or structural similarity

Genes annotated directly (4):
- PRKCQ (protein kinase C theta): IAGP from ClinVar PMID:25741868
- HSPA1L (heat shock protein family A (Hsp70) member 1 like): IAGP from ClinVar PMID:28126021
- NOD2 (nucleotide binding oligomerization domain containing 2): IAGP from ClinVar; IAGP from ClinVar PMID:11385576; IAGP from ClinVar PMID:11875755; 8 more
- ERCC2 (ERCC excision repair 2, TFIIH core complex helicase subunit): IAGP from ClinVar PMID:18510924
